# dorsal motor root of V

Organism: Danio rerio
Source: Alliance of Genome Resources curated wild-type expression
Aspect: zebrafish anatomy

Genes expressed here (1):
- kcnn1b (potassium calcium-activated channel subfamily N member 1b): (Adult, immunohistochemistry) PMID:24060674

Identifier: ZFA:0000650
Synonyms: dorsal motor roots of V
Parent terms: is a anatomical entity; is a cranial nerve root; part of medulla oblongata
